mmu-miR-466c-5p
Mus musculus, RegNetwork

Targets (236):
M1ap Uck2 Lcn10 Hsph1 Cd200r1 Lyg1 Gfra2 Pdcd1 Sap130 Opcml Phf20l1 Insig2 Kif15 Mgrn1 Cend1 AI464131 Stau1 Snrnp27 Cul5 Zfp618 Pdzd2 Usp47 Wnk1 Mospd2 Atp2b3
Setd3 Dab1 Srgap2 Enox2 Cherp Tmpo Pcdh8 Plekhg3 Il11ra2 Sigmar1 Nfatc2ip Ssxb2 Fezf1 Grin2b Ric8b Nrk Nrip3 Mbd5 Scn9a Hivep2 Taf3 Dnajc6 Vac14 Zxdc Ric1
Sohlh2 Vps25 Ascl3 Nin Rspo1 Slmap Pitpnb Tbc1d19 Zfp952 Slc25a12 Tshz1 Skap1 Rdh12 Hsd11b2 Slc25a20 Notch2 Septin3 Aym1 Med11 Aptx Kansl1l Eya1 Dusp16 1700010I14Rik Ubr1
Rnf220 Cilp Smim45 Cldn34b2 Ssbp2 Pwwp3b Slitrk1 Arid1b Mef2a Aifm1 C77370 Tgfbi Gpr37 Cdc14a Arpp21 Gmeb1 Inpp4a Unc79 Xpot Kras Lair1 Tnks2 Tbx18 Slc22a4 Ly6c2
Eif4e Wiz Slc4a8 Nr4a1 Igf2bp2 Clasp1 Nol3 Mast1 Zfp518b Cnga2 Vamp5 Cog4 Mars2 Pitpnc1 Mllt3 Psph Lcorl E2f8 Ceacam20 Pip4k2c Pik3c2a Ldb2 Dmwd Tle1 Tln2
Itgam Zfp326 Lrp6 Dapk1 Rbpms2 Celf1 Fut8 Mgp Enpp2 Ift122 Cxcl14 Mafk Rusc1 Snx3 Jmjd1c Adcy2 Akap14 Ssh2 Steap1 Pfn4 Oxct1 Elavl1 Fap Tek Homer1
Slc33a1 Brsk2 Coq4 Ttc39a Jak2 Ppargc1a Phactr2 Tceal9 Asic1 Krt33a Slc26a7 Ssxb10 Rrad Med1 Unc5a Orai1 Nudt17 Sumo2 Nup98 Fign Pfn1 Gm9 Dcx Gpr101 Ibsp
Acp3 Ly6c1 Dmrtc1a Lrrn3 Ceacam14 Polr2m Gatad2b Ptchd1 Gldc Rgl2 Cnga4 Dach2 Stox2 Krit1 Klhl13 Pknox2 Gabrb2 Gpr6 Psme3 Srgap3 Dcun1d2 Rgs4 Spon2 Ap1g1 Suox
Ccdc187 Arhgap26 Clec4a3 Ank3 Bcl2l12 Tmem178b Uimc1 Ccn3 Scaf11 Fbxo9 Clec4d Carmil1 Foxg1 Gabarap Magt1 Cygb Prl8a6 Mtf2 Mras Papss1 Usp25 Mmp20 Cdkn1c Senp1 Fhod3
Cd19 Map3k7cl Ssxb13 Zbtb4 Stx1b Kif3a Dhx9 Pbx1 Kcnip1 Hdac5 Sbk1
